# 15955831-SuppTable2

Organism: Homo sapiens
Source: Harmonizome dataset GeneSigDB Published Gene Signatures
Set type: PubMedID
Association: gene-PubMedID associations by PubMedID of publication reporting gene signature
Measurement: association by data aggregation

Genes (51):
API5, RBFA, SETDB1, EHHADH, PRKDC, BCAT2, TOE1, AGBL5, GEMIN4, IGLJ3, ADGRG1, ZNF248, DDX27, RIOX2, SPECC1L, NMT2, PATZ1, RCC1, CSTPP1, LMNB2, SPG7, TCTA, SLC25A12, MGA, ATF2,
PACS2, GPD1L, PTGS2, HIBCH, FLNB, TRMT1, SLC35E3, SHQ1, SSBP2, ZNF268, FKBP11, SSBP1, FKBP2, TARBP2, CAD, TMSB15A, JADE3, C6orf62, AHNAK, MATK, TELO2, DCTPP1, SETD6, MLC1, HYMAI,
NAT9

Study: PMID:15955831
Link: http://genesigdb.org/genesigdb/signaturedetail.jsp?signatureId=15955831-SuppTable2
